# telomerase RNA binding

Organism: Candida albicans SC5314
Source: Gene Ontology annotations
Aspect: molecular function
Evidence codes: IBA biological aspect of ancestor; IEA electronic annotation

Binding to the telomerase RNA template.

Genes annotated directly (4):
- TERT (Tertp): enables, IBA
- SMX4 (U4/U6-U5 snRNP complex subunit): enables, IEA
- NOP10 (snoRNP complex protein): enables, IBA
- CAALFM_C401020CA (uncharacterized protein): enables, IBA

Identifier: GO:0070034
Parent terms: is a RNA binding
